positive regulation of lactation
Sus scrofa, Gene Ontology annotations

Any process that activates or increases the frequency, rate or extent of lactation.

Identifier: GO:1903489
Synonyms: up regulation of lactation; up-regulation of lactation; upregulation of lactation
Parent terms: is a positive regulation of secretion; is a positive regulation of developmental process; is a positive regulation of multicellular organismal process; is a regulation of lactation
Regulates: positively regulates lactation
Aspect: biological process
Evidence codes: IBA biological aspect of ancestor

Genes annotated directly (1):
- PRL (prolactin): involved in, IBA
